# STK25 (serine/threonine kinase 25)

Organism: Homo sapiens
Source: KEA3, STRING.bind library
Content: physical partners from STRING

Interacting proteins (25):
CAB39, STRN3, CTTNBP2NL, STRN4, GOLGA2, PPP2R1B, PPP2CB, PDCD10, STRIP2, STRADA, PPP2CA, FGFR1OP2, STK24, WDR64, PPP2R1A, SLMAP, STRN, STK26, CTTNBP2, CDKN2A, CAB39L, SIKE1, TAOK1, MOB4, DYNLL1
